obesity (part 1 of 2)
Rattus norvegicus, Rat Genome Database disease ontology annotations

An overnutrition that is characterized by excess body fat, traditionally defined as an elevated ratio of weight to height (specifically 30 kilograms per meter squared), has material basis in a multifactorial etiology related to excess nutrition intake, decreased caloric utilization, and genetic susceptibility, and possibly medications and certain disorders of metabolism, endocrine function, and mental illness.

Identifier: DOID:9970
Synonyms: obesity disorder
Parent terms: is a overnutrition; is a Overweight
Child terms with annotated genes: Borjeson-Forssman-Lehmann syndrome (1); early-onset obesity, adrenal insufficiency, and red hair (1); MEHMO syndrome (1); Wilson-Turner syndrome (2); Clark-Baraitser syndrome (2); Cohen syndrome (2); proprotein convertase 1/3 deficiency (1); morbid obesity (35); Prader-Willi syndrome (9); DEVELOPMENTAL DELAY, INTELLECTUAL DISABILITY, OBESITY, AND DYSMORPHIC FEATURES (2); Pediatric Obesity (12); CHOPS Syndrome (1); MORM Syndrome (1); Abdominal Obesity (26); SPASTIC PARAPLEGIA, INTELLECTUAL DISABILITY, NYSTAGMUS, AND OBESITY (3); Obesity, Hyperphagia, and Developmental Delay (1); Retinal Dystrophy and Obesity (1)
Evidence codes: IAGP association of genotype and phenotype; IDA direct assay; IEP expression pattern; IMP mutant phenotype; ISO sequence orthology; ISS sequence or structural similarity

Genes annotated directly (758):
- Aacs: IEP PMID:19219059
- Abca1: disease progression, IEP PMID:25612518 | susceptibility, ISO PMID:17287470
- Abca4 (ATP binding cassette subfamily A member 4): ISO from ClinVar PMID:10413692
- Abcb11: ISO PMID:21726512
- Abcg5: disease progression, IEP PMID:25612518
- Abcg8: ISO PMID:15331430
- Acacb: ISO from CTD PMID:20882379 | treatment, IEP PMID:33310031
- Acadm: ISO from ClinVar PMID:11346377; ISO from CTD PMID:20882379
- Ace: IEP PMID:19361967
- Ache: ISO from CTD PMID:29273807
- Acly: ISO from CTD PMID:20882379
- Acox1: treatment, IEP PMID:30298849
- Acp1: ISO PMID:9198310 | severity, ISO PMID:2373509
- Acp5: ISO from CTD PMID:20882379
- Acsl1: IEP PMID:1543733; ISO PMID:16788709; ISO from CTD PMID:20882379
- Ada: ISO PMID:16501670
- Adamts2: ISO from ClinVar PMID:28492532
- Adarb1: IMP PMID:17567573
- Adcy3: ISO from ClinVar PMID:17576681; ISO PMID:17895882; ISO PMID:21079816; 8 more | onset, ISO PMID:21079816 | treatment, ISO PMID:29921800; ISO PMID:30568259
- Adgrg1: ISO from ClinVar PMID:18414213
- Adipoq: IEP PMID:16092047; ISO from CTD PMID:10092513; ISO PMID:18303100; 3 more | treatment, IEP PMID:23731386
- Adipor1 (adiponectin receptor 1): IEP PMID:16483885; ISO PMID:17391161
- Adipor2: IEP PMID:16483885 | severity, IEP PMID:23838384 | treatment, IEP PMID:30131158; IEP PMID:30225267
- Adm: ISO PMID:16793965
- Adnp: ISO from ClinVar PMID:25741868
- Adora1: ISO PMID:16507638
- Adra2a: ISO from GAD PMID:15118671
- Adra2b (adrenoceptor alpha 2B): ISO PMID:10404816
- Adrb1: ISO from CTD PMID:12032746
- Adrb2: ISO PMID:12161655; ISO from GAD PMID:15118671; ISO from CTD PMID:15687340 | susceptibility, ISO PMID:17027833
- Adrb3: ISO from CTD; ISO PMID:19373220; ISO from ClinVar PMID:25741868; 2 more | susceptibility, ISO from OMIM
- Aff4: ISO from CTD PMID:25730767; ISO from ClinVar PMID:25730767
- Agap2: ISO PMID:20068140
- Ager (advanced glycosylation end product-specific receptor): ISO PMID:22761461; ISO PMID:23046363
- Agrp: IEP PMID:18001323; ISO from CTD; ISO from OMIM; 5 more
- Agt: ISO PMID:16713443 | susceptibility, ISO PMID:16514903
- Agtr2: ISO PMID:15793237
- Ahdc1: ISO from ClinVar PMID:25741868
- Ahi1: ISO PMID:20045148
- Ahr: ISO from CTD PMID:27020609
- Ahsg: ISO PMID:17011519; ISO PMID:19228823 | susceptibility, ISO PMID:17011519
- Aire: ISO from ClinVar PMID:18682433
- Ak1: ISO PMID:15855311
- Akap1: ISO from CTD PMID:20975297
- Akr1c1: ISO PMID:15494612
- Akr1c2 (aldo-keto reductase family 1, member C2): ISO PMID:15494612
- Akr1c3: ISO from CTD PMID:20882379
- Akt1: ISO PMID:19293429; ISO from CTD PMID:23954404
- Akt2: IEP PMID:18508911; ISO PMID:12663464; ISO PMID:17923673
- Aldh18a1: ISO from ClinVar PMID:28492532
- Aldh1l1: ISO from CTD PMID:20882379
- Aldh6a1: ISO from CTD PMID:20882379
- Alms1: ISO from ClinVar PMID:11941369; ISS from MouseDO
- Alox12: IEP PMID:20978234; ISO PMID:18780776
- Alox5ap: ISO PMID:17379835; ISO PMID:19596146
- Amh: ISO PMID:17109858
- Ang: ISO PMID:22748184
- Angptl4: ISO from CTD PMID:28842503 | resistance, ISO PMID:17210919
- Ankrd26: ISO PMID:18162531; ISS from MouseDO
- Aoc3: IMP PMID:17977742
- Ap1g1: ISO from ClinVar PMID:25741868
- Apc: ISO from ClinVar PMID:1316610
- Apcdd1: ISO from CTD PMID:28242765
- Apln: IEP PMID:17594060
- Apoa1: ISO PMID:12725089; ISO PMID:9933608
- Apoa2: ISO PMID:9002300; ISO PMID:9933608
- Apoa4: ISO from GAD PMID:15118671
- Apoa5: ISO from GAD PMID:15118671; ISO PMID:25606423
- Apob: ISO from GAD PMID:15118671; ISO PMID:19592617
- Apobec1: IEP PMID:8781289
- Apoc1: ISO PMID:11723061
- Apoc2: ISO PMID:9002300
- Apoc3: ISO from GAD PMID:15118671; ISO PMID:9002300
- Apod: ISO PMID:7913935
- Apoe: ISO from GAD PMID:15118671; ISO PMID:17192461; ISO from CTD PMID:20975297; 1 more
- App: treatment, ISO PMID:19672057
- Aqp7: ISO from CTD PMID:16325777
- Ar: ISO from GAD PMID:15118671; ISS from MouseDO | susceptibility, ISO PMID:12532157; ISO PMID:18805913
- Arid1b: ISO from ClinVar PMID:17576681
- Arl13b: ISO PMID:22581473
- Ash1l: ISO from ClinVar PMID:25741868
- Asip: ISO from CTD PMID:1473152; ISS from MouseDO | susceptibility, ISO PMID:7987393
- Asxl2 (ASXL transcriptional regulator 2): ISO from ClinVar PMID:27693232
- Atl1: ISO from ClinVar PMID:21336785
- Atm: ISO from ClinVar PMID:17344846
- Atp1a2: susceptibility, ISO PMID:16286513
- Atp4b: treatment, IDA PMID:25822172
- Atp5f1b: treatment, IDA PMID:26880535
- Atp5f1c: ISO PMID:19549744
- Atp5f1d: treatment, IDA PMID:27874268
- Atp5mc2: ISO PMID:26709097
- Atp7a: ISO from ClinVar PMID:25741868
- Atpaf1: ISO from CTD PMID:20882379
- Atrn (attractin): ISO PMID:10086355
- Azgp1: IEP PMID:19934249; IEP PMID:21136593; ISO PMID:19934249; 1 more
- B2m: ISO PMID:15517379
- B4galt7: ISO from ClinVar PMID:28492532
- Bad: IEP PMID:18070754
- Bambi: ISO PMID:22187378
- Bbs1: ISO PMID:33722691; ISS from MouseDO
- Bbs12: ISO from ClinVar PMID:20827784
- Bbs2: ISO from ClinVar PMID:11285252 | susceptibility, ISO PMID:17003356
- Bbs4: ISS from MouseDO | onset, ISO PMID:17003356
- Bche: ISO from CTD PMID:18452903
- Bcl11b (BCL11 transcription factor B): ISO from ClinVar PMID:25741868
- Bcl2: IEP PMID:18202171
- Bdkrb1: ISO PMID:17184856
- Bdnf: ISO PMID:17151862; ISO PMID:33145279
- Best1: ISO from ClinVar PMID:10737974
- Bicd2: ISO from ClinVar PMID:25741868
- Bnip3: IEP PMID:18070754
- Braf: ISO from ClinVar PMID:16439621
- Brca2: ISO from ClinVar PMID:10882858
- Brd2: ISO PMID:19883376
- Brs3: ISO PMID:9367152
- Btd: ISO from ClinVar PMID:10206677
- C3: treatment, IDA PMID:23118029
- C5ar1: treatment, IDA PMID:23118029
- Ca3 (carbonic anhydrase 3): IEP PMID:8476041; ISO from CTD PMID:20882379
- Cacna1a: ISO from ClinVar PMID:11439943
- Cacna1e: ISO from ClinVar PMID:30343943
- Cadm2: ISO PMID:31341224
- Canx: ISO PMID:18567819
- Capn10: ISO PMID:16752174
- Capn3 (calpain 3): ISO from ClinVar PMID:14981715
- Cartpt: IEP PMID:32049029; ISO from CTD; ISO PMID:11522684; 1 more | susceptibility, ISO from OMIM
- Casp1: ISO from CTD PMID:22325453
- Cast (calpastatin): ISO from ClinVar PMID:18604207; ISO from ClinVar PMID:25741868
- Cav1: IEP PMID:22492718
- Cav2: IEP PMID:22492718
- Cbl: ISO from ClinVar PMID:25741868
- Ccdc78: ISO from ClinVar PMID:25741868
- Cckar: IAGP PMID:9530226; ISO PMID:9192855
- Ccl2: IEP PMID:18469848; ISO PMID:17803693; ISO from CTD PMID:29035695
- Ccl4: IEP PMID:21862610
- Ccl5: IEP PMID:18469848
- Ccl7: ISO PMID:18492752
- Ccr3: ISO PMID:18492752
- Cd163: ISO from CTD PMID:29035695
- Cd36: IEP PMID:20435456; IEP PMID:23743348; IMP PMID:25477422; 1 more
- Cd40: ISO from CTD PMID:29035695 | treatment, IDA PMID:21670556
- Cd40lg: ISO PMID:20660932; ISO PMID:21817098
- Cd68: ISO from CTD PMID:29035695
- Cdk4: susceptibility, ISO PMID:19634152
- Cdkn1b: IEP PMID:23357529
- Cdkn2a (cyclin-dependent kinase inhibitor 2A): IEP PMID:22194422
- Cdo1 (cysteine dioxygenase type 1): ISO PMID:16627576
- Cebpa: ISO from ClinVar PMID:14726504; ISO from CTD PMID:28242765
- Cers1: ISO PMID:30605666
- Ces1d: ISO from CTD PMID:20975297
- Cfd: IEP PMID:2197880; ISO PMID:14564690
- Chd2: ISO from ClinVar PMID:25384982
- Chd4: ISO from ClinVar PMID:25741868
- Chek2: ISO from ClinVar PMID:10617473
- Chrnb2: ISO from ClinVar PMID:26467025
- Cidea: ISO PMID:16186410; ISO from CTD PMID:20975297
- Clcn6 (Cl-/H+ antiporter 6): ISO from ClinVar PMID:25741868
- Clcn7: ISO from ClinVar PMID:25741868
- Cltc: ISO from ClinVar PMID:25741868
- Cmip: ISO from ClinVar PMID:25741868
- Cnksr2: ISO from ClinVar PMID:25741868
- Cnr1: IEP PMID:31258545; IMP PMID:19325539; ISO PMID:17405839; 3 more
- Cntf: ISO PMID:12404108
- Col12a1: ISO from ClinVar PMID:25741868
- Col1a1: IEP PMID:28746409; ISO from ClinVar PMID:16786509
- Col1a2: ISO from ClinVar PMID:21520333
- Col3a1: IEP PMID:28746409
- Col4a1 (collagen type IV alpha 1 chain): IEP PMID:28746409; ISO from ClinVar PMID:25741868
- Col9a1 (collagen type IX alpha 1 chain): ISO from ClinVar PMID:28492532
- Comt: susceptibility, ISO PMID:17497175
- Cox7c: ISO from CTD PMID:20882379
- Cox8b (cytochrome c oxidase, subunit VIIIb): IDA PMID:16027000
- Cpb2: ISO PMID:11836301; ISO from CTD PMID:16959692
- Cpe: ISO from CTD PMID:15358678; ISO PMID:23900445; ISO PMID:7663508; 1 more
- Cplane1: ISO from ClinVar PMID:25741868
- Cps1: IEP PMID:15481768
- Cpt1a: IEP PMID:16751799 | treatment, IEP PMID:33310031
- Crb2: ISO from ClinVar PMID:15851977
- Crebbp: ISO from ClinVar PMID:25741868
- Crh: IDA PMID:11564446 | treatment, IDA PMID:10997635
- Crhbp: IEP PMID:10600923
- Crhr1: ISO PMID:14724656
- Crp: ISO PMID:20660932; ISO from CTD PMID:24042701 | disease progression, IEP PMID:25612518
- Crtap: ISO from ClinVar PMID:16199547
- Cs: ISO from CTD PMID:20882379
- Csnk2a1: ISO from ClinVar PMID:25741868
- Cst3: IEP PMID:18946178; ISO PMID:18374694
- Ctf1: ISO from CTD PMID:21803294
- Ctla4: ISO from ClinVar PMID:27908448
- Ctnna1: ISO from ClinVar PMID:28492532
- Ctnnb1: ISO from ClinVar PMID:23033978
- Ctsc: IEP PMID:3705543
- Ctss: ISO from CTD PMID:21156398
- Cubn: ISO from ClinVar PMID:25741868
- Cx3cr1 (C-X3-C motif chemokine receptor 1): ISO PMID:20523302
- Cxcr4: ISO PMID:25016030
- Cyb5a (cytochrome b5 type A): ISO from CTD PMID:20882379
- Cycs: ISO from CTD PMID:16317704
- Cyp11b3: ISO from ClinVar PMID:10965212
- Cyp1b1: ISO from CTD PMID:27036855
- Cyp26b1: ISO from CTD PMID:20882379
- Cyp27b1: susceptibility, ISO PMID:17223345
- Cyp2b1: IEP PMID:18589557
- Cyp2e1: IEP PMID:17049493; ISO from CTD PMID:23954404
- Cyp2r1: ISO PMID:34906413
- Dcn: IEP PMID:17244723
- Dcxr (dicarbonyl and L-xylulose reductase): ISO from CTD PMID:20882379
- Ddit3: ISO from CTD PMID:26655953
- Ddx3x: ISO from ClinVar PMID:25741868
- Deaf1: ISO from ClinVar PMID:25741868
- Defb1: IEP PMID:11340353
- Dgat1: ISO PMID:10802663 | treatment, ISO PMID:18183944
- Dicer1: ISO from ClinVar PMID:25741868
- Dip2c: ISO from ClinVar PMID:25741868
- Dmd: ISO from ClinVar PMID:28492532
- Dnah11: ISO from ClinVar PMID:25741868
- Dnajc27: ISO PMID:34207686
- Dnm1: ISO from ClinVar PMID:25741868
- Dnm1l: ISO from ClinVar PMID:26825290
- Dnmt1: ISO from ClinVar PMID:28492532
- Dnmt3a: ISO from ClinVar PMID:25741868
- Dok7: ISO from ClinVar PMID:16794080
- Dpf2: ISO from ClinVar PMID:25741868
- Dpyd: ISO from CTD PMID:20882379
- Drd1: IEP PMID:15983225 | treatment, IDA PMID:17191082
- Drd2: IEP PMID:18477764; ISO PMID:15939106; ISO PMID:17108814
- Drd4 (dopamine receptor D4): IEP PMID:20810614; ISO from GAD PMID:15118671
- Drp2 (dystrophin related protein 2): ISO from ClinVar PMID:25741868
- Dscam: ISO from ClinVar PMID:28191889
- Dsg2: ISO from ClinVar PMID:23861362
- Dsp: ISO from ClinVar PMID:25741868
- Dusp1: susceptibility, ISO PMID:16814733
- Dync1h1: ISO from ClinVar PMID:25741868
- Ecel1: ISO from ClinVar PMID:24782201
- Ech1: treatment, ISO PMID:31961704
- Echs1: ISO from CTD PMID:20882379; ISO from ClinVar PMID:25741868
- Edn1: ISO PMID:17444275
- Efnb1: ISO from CTD PMID:24098442
- Egfr: ISO PMID:3624263
- Ehd1: IEP PMID:21365757
- Ehmt1: ISO from ClinVar PMID:19264732
- Elovl6: ISO PMID:31988048
- Emc1: ISO from ClinVar PMID:26572623
- Enpp1: ISO from CTD; ISO from ClinVar PMID:10480624; ISO from ClinVar PMID:12881724; 1 more | susceptibility, ISO from OMIM
- Entpd6: ISO from CTD PMID:29273807
- Ep300: ISO from CTD PMID:26441656
- Esr1 (estrogen receptor 1): IDA PMID:22230815; ISO PMID:11095962; ISO from CTD PMID:20667977
- Esr2 (estrogen receptor 2): IDA PMID:22230815
- Etfdh: ISO from CTD PMID:20882379
- F2: IDA PMID:23628972; ISO PMID:21210148; ISO from CTD PMID:22841818
- F7: ISO PMID:14513073; ISO PMID:16739871; ISO PMID:19329212; 1 more
- Faah: ISO PMID:15809662; ISO from CTD PMID:19103437
- Fabp1: ISO PMID:17058218
- Fabp2: ISO PMID:14981227 | onset, ISO PMID:15620432
- Fabp3: ISO PMID:17515913
- Fabp4: ISO PMID:8910278
- Fadd: IEP PMID:18202171
- Fads1: IEP PMID:8446010
- Fanca: ISO PMID:22482891
- Fancc: ISO PMID:22482891
- Fancd2: ISO from ClinVar PMID:25741868
- Fancg: ISO from ClinVar PMID:25741868
- Faslg: ISO from ClinVar PMID:28492532
- Fasn: ISO from CTD PMID:20882379; ISO PMID:21840420
- Fat1: ISO from ClinVar PMID:28492532
- Fbn1: ISO from ClinVar PMID:17576681
- Fgd1: ISO from ClinVar PMID:25741868
- Fgf21: ISO from CTD PMID:24184811
- Fgf8: ISO from ClinVar PMID:25741868
- Fgfr1: IEP PMID:21430024; ISO PMID:21430024
- Fgg (fibrinogen gamma chain): IEP PMID:22134356
- Fggy: ISO from CTD PMID:29220483
- Flcn: ISO from ClinVar PMID:15852235
- Fos: ISO from CTD PMID:27071101
- Foxa2: ISO PMID:12865419
- Foxc2: ISO PMID:15601967
- Foxo3 (forkhead box O3): IEP PMID:16467659; ISO from CTD PMID:23954404
- Fscn2 (fascin actin-bundling protein 2, retinal): ISO from ClinVar PMID:28492532
- Ftl1: ISO from CTD PMID:20882379
- Fto: IEP PMID:32420297; IEP PMID:35945320; ISO from CTD PMID:17496892; 5 more | severity, ISO PMID:31801409
- Fxn: ISO PMID:17404227
- G6pd: IEP PMID:19230846; ISO PMID:15923630
- Gaa: ISO from ClinVar PMID:2203258; ISO from ClinVar PMID:22081099
- Gabra6: IAGP PMID:12080446
- Gabrb2: ISO from ClinVar PMID:25741868
- Gal: ISO PMID:11220530
- Galp: IEP PMID:15256810
- Gapdh: treatment, IEP PMID:27987997
- Gars1: ISO from ClinVar PMID:28492532
- Gas7 (growth arrest specific 7): ISO from CTD PMID:19270708
- Gata4 (GATA binding protein 4): ISO from ClinVar PMID:28492532
- Gcg: ISO from CTD PMID:20065960
- Gck: IDA PMID:21239437; ISO from ClinVar PMID:19884385
- Gfpt1: ISO PMID:11118009; ISO from CTD PMID:20882379
- Gh1 (growth hormone 1): ISO from CTD PMID:8923850
- Ghrl: ISO from CTD; ISO PMID:23900445 | susceptibility, ISO from OMIM
- Ghsr: ISO PMID:16511600
- Gip: IEP PMID:18063845; ISO PMID:19375579; ISO PMID:3546047
- Gipr: ISO PMID:17395281; ISO PMID:17971513; ISO PMID:19254363 | susceptibility, ISO PMID:12068290
- Gja5: IEP PMID:18324386
- Gjb2: ISO from ClinVar PMID:10376574
- Gjb6: ISO from ClinVar PMID:10471490
- Gldc: ISO from ClinVar PMID:10873393
- Glp1r: IEP PMID:15279492; ISO PMID:23900445
- Glrx: IEP PMID:23404913
- Gls: ISO from ClinVar PMID:25741868
- Glul: IDA PMID:15481771; ISO from CTD PMID:20882379
- Gnas: ISO from ClinVar PMID:10980525; ISO from CTD PMID:17062894; ISO PMID:17062894
- Gnb1 (G protein subunit beta 1): ISO from ClinVar PMID:25741868
- Gnb3: ISO from CTD PMID:15961981
- Gnpda2: ISO from CTD PMID:19079261
- Got2: IEP PMID:23743348
- Gpam: IEP PMID:9032096
- Gpr17: ISO from CTD PMID:34144038
- Gpt2: ISO PMID:25865565
- Gpx1: ISO from CTD PMID:15184668 | treatment, IEP PMID:30298849
- Gpx3: IEP PMID:19212806; IEP PMID:21535898; IEP PMID:21862610; 2 more | treatment, IEP PMID:31791316
- Gsta4: ISO PMID:20150287
- Gstt1: IEP PMID:31063713
- H3f3b: ISO from ClinVar PMID:33268356
- Hadh: IEP PMID:16088331; ISO from CTD PMID:20882379
- Hadhb: ISO from ClinVar PMID:25741868
- Hcrt: IEP PMID:12560202; ISO from CTD PMID:27071101
- Hdac4: ISO PMID:24086512
- Hfe: ISO PMID:10705106
- Hgf: ISO PMID:12706940
- Hif1a (hypoxia inducible factor 1 subunit alpha): ISO PMID:31321740
- Hk1: ISO PMID:131232 | susceptibility, IDA PMID:12524468
- Hk2: IEP PMID:16555472; ISO PMID:11319725; ISO from CTD PMID:20882379
- Hmga2: ISO PMID:10742101
- Hmgb2 (high mobility group box 2): ISO from CTD PMID:20882379
- Hmgcs1: IEP PMID:1685984
- Hmox1 (heme oxygenase 1): ISO from CTD PMID:18334666
- Hnf4a (hepatocyte nuclear factor 4, alpha): ISO from ClinVar PMID:24097065
- Hnrnpu: ISO from ClinVar PMID:25741868
- Hoxb5: ISO from CTD PMID:22484627
- Hp (haptoglobin): IEP PMID:17161237; ISO PMID:11807829; ISO PMID:15181041 | treatment, IDA PMID:19917068
- Hrh3: IDA PMID:17189541
- Hsd11b1: IDA PMID:15131764; ISO from GAD PMID:15118671; ISO PMID:16914598; 1 more
- Hsd11b2: IEP PMID:17208436 | resistance, ISO PMID:15793240
- Hspa1a: ISO PMID:11319647
- Hspa1b: ISO PMID:11319647
- Hspa5: ISO from CTD PMID:26655953
- Htr1b: IEP PMID:10564740
- Htr2a: ISO PMID:16491645; ISO from CTD PMID:17097612; ISO PMID:23900445 | susceptibility, ISO PMID:16328014
- Htr2c: ISO from CTD PMID:17702092 | susceptibility, ISO PMID:15048662; ISO PMID:17016522
- Icam1: IEP PMID:20973827; ISO from CTD PMID:11782876; ISO PMID:20004360
- Idh1 (isocitrate dehydrogenase (NADP(+)) 1): ISO PMID:14969338
- Ido1 (indoleamine 2,3-dioxygenase 1): ISO from CTD PMID:27020609
- Ifng (interferon gamma): IEP PMID:19575934
- Ift57: ISO from ClinVar PMID:25741868
- Ift74: ISO from ClinVar PMID:25741868
- Igf1r (insulin-like growth factor 1 receptor): IEP PMID:11009458
- Igf2: ISO from CTD PMID:11528401
- Igfbp2: ISO PMID:17259371; ISO PMID:17426323; ISO from CTD PMID:22537059
- Igfbp3: IEP PMID:22067319
- Igfbp6: ISO PMID:15889232
- Ikbkb: ISO PMID:15685173
- Il10: IEP PMID:18787467; ISO PMID:28843383
- Il15: ISO PMID:18697873
- Il18 (interleukin 18): ISO PMID:16732281 | treatment, IEP PMID:20490358
- Il1b: IEP PMID:20490358; ISO PMID:16567518; ISO PMID:23150506; 1 more | treatment, ISO PMID:24146106
- Il1rn: ISO PMID:12716739; ISO PMID:12975454
- Il3: ISO PMID:21203453
- Il6: IEP PMID:21826222; ISO PMID:16493118; ISO PMID:19228869; 1 more | sexual dimorphism, IEP PMID:35202642
- Il6r: ISO PMID:17434052; ISO PMID:17984249 | susceptibility, ISO PMID:12917504; ISO PMID:16817825
- Il7: ISO from CTD PMID:20376352
- Inpp5e: ISO from CTD PMID:19668215; ISO PMID:23349329 | treatment, IEP PMID:23349329
- Inppl1 (inositol polyphosphate phosphatase-like 1): ISO PMID:15220217
- Ins2: ISO from CTD PMID:11528401
- Insig1: IEP PMID:15096598
- Insr: susceptibility, ISO PMID:40132274
- Iqsec2: ISO from ClinVar PMID:21686261
- Irs1: IDA PMID:22982470; ISO from CTD PMID:23954404
- Irs2: ISO from GAD PMID:15118671
- Itgam (integrin subunit alpha M): ISO PMID:21446916; ISO from CTD PMID:29035695
- Itih4: IEP PMID:22134356
- Itpr1: ISO from ClinVar PMID:27108797
- Jak2: IEP PMID:23397595; ISO PMID:14630696
- Jund: ISO PMID:30629164
- Kcna1: ISO from ClinVar PMID:28492532
- Kcna2: ISO from ClinVar PMID:28492532
- Kcnb2 (potassium voltage-gated channel subfamily B member 2): ISO from ClinVar PMID:25741868
- Kcnh2: ISO from ClinVar PMID:25741868
- Kcnma1: ISO from CTD PMID:27605626
- Kcnq1: ISO from ClinVar PMID:15466642
- Kcnq2: ISO from ClinVar PMID:25741868
- Kctd15: ISO from CTD PMID:19079261
- Kdm3a: ISO PMID:19875498; ISS from MouseDO
- Kdm3b: ISO from ClinVar PMID:25741868
- Kdm4b: ISO from ClinVar PMID:33232677
- Kdm5c: ISO from ClinVar PMID:28492532
- Kif4a: ISO from ClinVar PMID:25741868
- Kit: ISO from ClinVar PMID:25741868
- Kitlg: ISO from CTD PMID:23954404
- Klhl20: ISO from ClinVar PMID:25741868
- Kmt2d (lysine methyltransferase 2D): ISO from ClinVar PMID:25741868
- Ksr2: ISO from ClinVar PMID:24209692
- Lactb: ISO from CTD PMID:18344982
- Lama1: ISO from ClinVar PMID:25741868
- Lbp: ISO from CTD PMID:23349936 | treatment, IDA PMID:19917068
- Lcn2: IEP PMID:18292240; IEP PMID:32627017; ISO PMID:21143924
- Ldlr (low density lipoprotein receptor): ISO from GAD PMID:15118671; ISO from CTD PMID:25554529
- Lep: IEP PMID:21075806; IMP PMID:19726711; IMP PMID:22948215; 7 more | treatment, IDA PMID:23793169; ISO PMID:10029567
